Organism: Canis lupus familiaris
Source: Gene Ontology annotations
Aspect: molecular function
Evidence codes: IEA electronic annotation

Genes annotated directly: enables, IEA (4):
- PKD2 (polycystin 2, transient receptor potential cation channel)
- RYR2 (ryanodine receptor 2)
- BNIP1 (BCL2 interacting protein 1)
- RYR1 (ryanodine receptor 1)

Further genes annotated to more specific terms (1):
RYR3

GO term: calcium-induced calcium release activity
Enables transmembrane transfer of calcium ions from an intracellular store to the cytosol on induction by increased calcium concentration.
Identifier: GO:0048763
Parent terms: is a intracellularly gated calcium channel activity
Child terms with annotated genes: ryanodine-sensitive calcium-release channel activity (3)
